Organism: Homo sapiens
Source: Harmonizome
Chemical-gene interactions curated from literature

KCNN3 (5,6-dichloro-1-ethyl-1,3-dihydro-2H-benzimidazol-2-one)
RELA, TLR2 (FSL-1 lipoprotein, synthetic)
CHRNA7, EGR1, FGF2 (triethyl-(beta-4-stilbenoxyethyl)ammonium)
ALOX5 (tetrakis(4-benzoic acid)porphyrin)
PLA2G2A (5-(4-benzyloxyphenyl)-4S-(7-phenylheptanoylamino)pentanoic acid)
ALOX5, CYSLTR1, IL1B, INS, MMP9, PTGS2 (alpha-pentyl-3-(2-quinolinylmethoxy)benzenemethanol)
TF, TFRC (ferric pyrophosphate)
GRM2 (3-chloro-3'-((2-cyclopentyl-3-oxo-2,3-dihydrobenzo(d)isothiazol-6-yloxy)methyl)biphenyl-4-carboxylic acid)
HSDL2, PECR (decanoyl-coenzyme A)
GSTA4, GSTP1 (gamma-glutamyl-glutathione)
CXCL8, TNF (5(S),6(R)-7-trihydroxyheptanoic acid, methyl ester)
IL2 (Calcium Ionophores)
TXNRD1 (triphenylphosphine gold chloride)
GSTA3, GSTP1 (1-chloro-2,4-dinitrobenzene-glutathione conjugate)
ACMSD, SLC22A12, SLC22A6 (pyrazinoic acid)
FAAH (1-oxo-1-(5-(2-pyridyl)-2-yl)-7-phenylheptane)
AVP, IL6, OXT, P2RX7, PARP1 (pyridoxal phosphate-6-azophenyl-2',4'-disulfonic acid; An azo compound that has formula C14H14N3O12PS2. (Chemical Entities of Biological Interest Ontology, CHEBI_34941))
DHFR, GSTA3 (Folic Acid Antagonists; An antimetabolite that impairs the action of folic acids (Chemical Entities of Biological Interest Ontology, CHEBI_73913))
EDNRA (N-(2-acetyl-4,6-dimethylphenyl)-3-(3,4-dimethylisoxazol-5-ylsulfamoyl)thiophene-2-carboxamide)
PTGDR2 ((4-chloro-2-((2-fluoro-5-(propylsulfonyl)phenyl)ethynyl)phenoxy)acetic acid)
CAPN1, CREB1, PRKAR2B, SLC2A3 (2-(4-methoxyphenyl)ethyl-2-acetamido-2-deoxyglucopyranoside)
ACHE, BCHE (phosphoryl chloride)
CASP3, CASP9, CAT, GSR, PARP1 (saccharic acid-1,4-lactone)
BAD, CASP3, NFKBIA, PARP1 (3-(2-(3-(1-adamantyl)-4-hydroxyphenyl)-5-pyrimidinyl)-2-propenoic acid)
TSPO (zinc hematoporphyrin)
SMAD2, TGFB1 (Leu-Ser-Lys-Leu peptide)
OGG1 (8-oxo-7,8-dihydrodeoxyguanine)
CCND1, CYP4B1, KRAS, NAT2, PCNA (2',3-dimethyl-4-aminobiphenyl)
TNF (chromic acid; A chromium oxoacid that has formula CrH2O4. (Chemical Entities of Biological Interest Ontology, CHEBI_33143))
FOS, SLC18A2 (amfonelic acid)

Collection: CTD Gene-Chemical Interactions
